GO term: sperm head
Species: Gallus gallus
Database: Gene Ontology annotations
Description: The part of the late spermatid or spermatozoon that contains the nucleus and acrosome.
Identifier: GO:0061827
Parent terms: is a cellular anatomical structure
Child terms with annotated genes: sperm head plasma membrane (5)
Aspect: cellular component
Evidence codes: IEA electronic annotation

Genes annotated directly: located in, IEA (4):
- A0A8V1ADX9
- CAPZA3 (capping actin protein of muscle Z-line alpha subunit 3)
- PLCZ1 (phospholipase C zeta 1)
- WBP2NL (WBP2 N-terminal like)

Further genes annotated to more specific terms (5):
- OPN4 (opsin 4)
- A0A8V1A4K2
- ADAM20 (ADAM metallopeptidase domain 20)
- ADAM20L (ADAM metallopeptidase domain 20-like)
- RHO (rhodopsin)
